Organism: Rattus norvegicus
Source: Gene Ontology annotations
Aspect: molecular function
Evidence codes: IDA direct assay; IEA electronic annotation; ISO sequence orthology

Genes annotated directly (2):
- Lacc1 (laccase domain containing 1): enables, IEA; ISO
- Mtap: enables, IDA PMID:6401802; IDA PMID:6766069; IEA; ISO

GO term: S-methyl-5-thioadenosine phosphorylase activity
Catalysis of the reaction: 5'-methylthioadenosine + phosphate = adenine + 5-methylthio-D-ribose 1-phosphate.
Identifier: GO:0017061
Synonyms: 5'-methylthioadenosine phosphorylase activity
Parent terms: is a purine-nucleoside phosphorylase activity
